response to dithiothreitol
Homo sapiens, Gene Ontology annotations

Any process that results in a change in state or activity of a cell or an organism (in terms of movement, secretion, enzyme production, gene expression, etc.) as a result of a dithiothreitol stimulus.

Identifier: GO:0072720
Synonyms: response to 1,4-dithiothreitol; response to DTT
Parent terms: is a response to oxygen-containing compound
Child terms with annotated genes: cellular response to dithiothreitol (1)
Aspect: biological process
Evidence codes: IMP mutant phenotype

Genes annotated directly (1):
- KAT7 (lysine acetyltransferase 7): involved in, IMP (regulates DNA replication origin binding) PMID:21856198

Further genes annotated to more specific terms (1):
CERS1
